Organism: Homo sapiens
Source: Rat Genome Database disease ontology annotations
Evidence codes: ISO sequence orthology

Genes annotated directly (5):
- CTSB (cathepsin B): ISO PMID:19640986
- CTSL (cathepsin L): ISO PMID:19640986
- CTSS (cathepsin S): ISO PMID:19640986
- IGF2R (insulin like growth factor 2 receptor): resistance, ISO PMID:15333144
- STAT1 (signal transducer and activator of transcription 1): ISO PMID:17849321

Further genes annotated to more specific terms (3):
- PML (PML nuclear body scaffold)
- MAVS (mitochondrial antiviral signaling protein)
- MUC2 (mucin 2, oligomeric mucus/gel-forming)

Disease: Reoviridae Infections
Infections produced by reoviruses, general or unspecified.
Identifier: DOID:9006487
Synonyms: Reoviridae Infection; Reoviridae infectious disease; Reovirus Infection; Reovirus Infections
Parent terms: is a RNA Virus Infections
Child terms with annotated genes: Rotavirus Infections (3)
